Organism: Mus musculus (genes given as human orthologs)
Source: Harmonizome dataset Allen Brain Atlas Adult Mouse Brain Tissue Gene Expression Profiles
Set type: tissue
Association: gene-tissue associations by differential expression of gene across tissues
Measurement: gene expression by in situ hybridization

High expression (503):
C8orf76, KCNS3, SENP8, TEDDM1, SLC9B2, NSRP1, INVS, CLPTM1L, GLYCTK, SNRNP48, CHCHD2, SLC18A2, TRNT1, PIGL, CAPN15, AGPAT4, SAT2, SLC37A2, CNTNAP4, SLC46A2, SLCO1B3, ZNF622, BCAS1, USPL1, CHRNB3,
SERPINB4, SACK1D, FAM185A, HSDL1, DAPK3, DNTT, ABRA, SAE1, GTF2A1L, PRPF40B, DDC, DNPEP, WASF3, CCDC124, DNAAF19, PDCD2, ISL2, CFAP97, SLC6A3, MBD5, NDC1, NSUN4, CYP2F1, BLOC1S5, GLTPD2,
ZYG11A, RET, NANOS3, MISO1, VHL, PCDHB4, LARP4, TMEM186, SLC45A1, CNST, FAM169A, STAM, LIX1, PARM1, BBS5, KBTBD3, EN1, IGSF10, TSPAN12, CDR2L, FAM229B, CHAF1A, PLEKHA8, GGCT, FOXA1,
AK3, SPN, TIMCC, NTSR1, GCH1, TIMM8A, TACR3, EXD1, NLRP12, NFE2L1, IL22RA1, RIC3, CD3G, QTGAL, DOCK7, FABP5, PANX1, DNA2, RPS8, IARS2, KLHL1, PPP3R2, BRCA2, AGTPBP1, DCTN3,
NEB, C1QL2, TIGAR, KCND3, LIN52, EPG5, PRKDC, CMBL, UBE2M, AGTR2, VWC2L, TTF2, SNCG, PCDHB3, DENND6A, TTC1, RCAN2, CSRP3, MED17, TAOK3, APBA1, NDUFAF2, AMER1, PLCXD2, COASY,
ACMSD, FAM81B, OR51B6, TMEM127, TUBGCP3, SLC45A2, ATP7B, HGD, UQCRFS1, ATP6V0B, METTL4, CAND1, SLC39A13, ARHGAP29, AIP, CHRNA1, DSG3, USP18, B3GALT4, NBEAL2, DBX1, PHYKPL, MMP23B, CSNK1G3, TTLL7,
ADGRV1, PDE8A, KRT76, UQCRC2, ADGB, ASB1, OSTM1, TTC5, ANKRD34B, GUCY2C, ASB14, ISCU, DDX3X, MSANTD4, PSMB9, FAM167A, HAUS2, AP1S3, NXPE3, HTR2B, BATF3, KRT40, NHS, P4HTM, ADPRM,
UBE2O, DRD2, SLU7, TOGARAM2, SELE, NECAP1, MBOAT1, NT5E, KANK4, UBE2J1, SUSD1, MARK4, TRMO, NTN1, DDX47, GTPBP3, FTH1, CRBN, ERCC6L, TMEM260, TRIM7, IFNK, DGUOK, SLC39A4, TBXT,
RLIM, RHOQ, IQCJ, SRPX, CCDC158, IFNG, OTOA, TPCN2, HSPE1, CREB3, TAS2R16, CFAP95, C18orf32, SLC10A4, PDCL3, SWSAP1, LRRC24, HMCES, BEND3, PBDC1, OASL, LRRC3B, WDR25, BBS4, SCX,
FAM216A, TACC3, TMEM208, MAPK1IP1L, TAF4, PRSS36, CLGN, RPUSD4, MARK1, DISP1, CRYBG2, ZNF275, NEDD9, TAOK2, SPSB2, FDFT1, NDUFA3, GALNTL5, PPTC7, B3GAT3, TMEM81, MAD2L1, VPS11, QPRT, SPRTN,
MORF4L1, FGF13, MSH3, CYS1, THADA, PTGER2, KBTBD4, HELQ, AGK, CCDC89, TMED10, MRM3, FBXW10, NIPA1, FSCN3, GGA3, SLC10A1, ITGAE, CIAPIN1, GASK1A, PDILT, DPYSL2, VAV2, FNIP2, DYNLT3,
NRBP1, RNF152, LPCAT1, HEXIM2, ANGPTL3, RUBCN, COX7A2L, ISG20, AKR1B1, GHR, CCDC184, MOSPD2, ALDH1A1, ENTPD5, MSH2, IGSF23, LOC100132146, ATP5MC3, MAP3K8, FAM184A, ESRRG, EFCAB11, ERMP1, MOB2, LSG1,
DACH2, KPLCE, CHD9, NAGS, KIF3A, YIF1A, IFITM3, CCT3, LAMTOR2, SQLE, BIRC3, USP20, ELMOD1, CRELD1, HDDC2, TOMM22, CCDC71L, TUBB1, LSAMP, INTS12, SRP54, PRSS21, CMKLR1, RMDN2, MRFAP1,
CPTP, HINT3, CHCHD5, MGAM, MIX23, CTNNA1, PTK6, MIF, TYSND1, TEKTL1, NRIP2, FANCI, CCNJ, NR4A2, UCHL3, TMX2, DCK, ANXA9, CCDC93, POLL, NFS1, OXLD1, PHB2, RAI14, SH3BP5L,
TMEM61, ZNF142, CNTN1, COPG2, RAP2C, COXFA4L3, PMVK, PUSL1, UCP3, DDX21, SURF1, IDI1, SLC6A16, MAPK8IP1, RAMAC, PMEL, TMEM250, RHOF, CHRNA4, RPS17, CFAP251, CGREF1, OGDHL, TREML2, ALK,
THOC5, MFSD12, DNAH5, COLGALT2, PGGHG, BICD1, CCDC81, GRHPR, KRT222, RHOV, SDC2, RWDD1, DLGAP5, CADM4, MRPL17, HACD1, ARMC6, SYCE2, CPEB3, TMEM126B, SELP, TMEM185A, MYOF, CAST, HPS3,
GML, SSBP1, POGLUT2, ZCCHC17, IL13RA1, IBA57, COPE, ZNHIT2, CCDC171, TMEM45B, LETM2, CD48, RETREG1, PGK1, PNLIPRP2, RIGI, SLC6A15, KLRG1, VPS29, VEGFB, PPM1N, BOD1, OLFM4, SPATA33, FOXA2,
TNN, NOP10, SPO11, VSTM4, KBTBD2, ANKRD60, SIAE, CHCHD1, SUPT16H, HSPA9, SARS1, XRCC3, TMEM192, COPS5, MOB3A, CREBZF, PRSS56, PLXNA1, ADAD2, BLTP3B, TFAP2D, DUSP22, SUFU, MTREX, RAD1,
SAT1, MKRN3, SHARPIN, ZIC3, MPST, ZNF395, ZBTB41, SELENOV, CHCHD10, PIR, CEP43, F2R, ALG1, CDC16, PDZD7, SENP5, KIAA1191, CCDC138, KLHL38, TMTC3, TTBK1, CEP70, AIRIM, RECQL5, RPS14,
POU4F1, MDM4, HEPACAM2, NUS1, HCCS, MDH1B, APLP1, AFG2A, SAYSD1, YES1, MPDU1, ABCG8, EIF3J, SPESP1, DOCK5, NUDT17, RBPJ, RANBP3, MYH10, DMAC2, CHD5, RIPK3, TBC1D2B, BAP1, PLEKHM3,
PIGQ, CCDC28A, SETX

Low expression (374):
ZDHHC18, FMN1, SHBG, FOXR1, GRAP, KCNMB2, HLF, TAAR6, GLG1, SPTLC3, PHEX, MYO1E, LDLRAD3, PUS3, ELK3, DRC9, PCDHGA1, PLPPR1, TEX55, TOMM40, PDE7B, SH3TC1, PLCB2, C1orf162, IL23A,
NUDT22, HTR5A, SYCP2, SSTR5, HK3, TRAT1, TTR, CDT1, PSMD8, TNRC18, ATP4B, TCEANC, FLI1, PDLIM4, FYCO1, NR3C1, MNMIP1, OR9Q1, KCNMB1, MSTN, ID2, ARID5A, SSU72, COL7A1, RNF169,
OR51A7, PCDHGA4, ZIC1, MAN2A2, NDP, MSN, CRISPLD1, SUSD6, VCAM1, CTDSP1, FABP6, SERINC4, ECHDC2, WFDC9, TXLNB, DDX3Y, BAG4, NRXN1, KRT7, IL21R, NPR1, GM2A, PRKD3, SLC66A1, AMPD1,
MCM6, SNRNP200, KLHL41, CLEC4G, MAGT1, PABPN1L, NINL, GIMAP6, SSMEM1, FER1L5, ARHGAP31, LBR, CDK19, TMEM204, CCDC121, NHLRC3, MZF1, ESS2, HOXC13, KMO, GRIN3B, SLCO4C1, PTPRR, BTBD3, CDKL5,
DNAAF9, CD84, SEC31B, NLRC3, RYR1, PPIL6, B3GNT2, HOXA9, MEI4, HES5, EIF4EBP1, LOC152586, ACP3, TERB2, PNPLA1, CIC, AQP7, CA12, CCL22, HNF4A, SPAG8, PDZRN3, YAE1, TMED6, SLC9A3,
DRC5, ODAD4, B3GALT2, SLC7A11, TMEM100, SLC16A7, MEGF10, CXCR1, ITPRIP, CHST9, ZSWIM8, PABPC4L, BCDIN3D, FAM131A, PIWIL4, TMEM273, PCDHGA9, BCL9L, COX7A1, TCOF1, MAPK15, ADRA2A, RAMP3, PHKG1, KRT39,
OR52J3, OR1D2, B3GNT3, FXN, BRPF3, MGAT4A, ATP2C2, USP46, SLC6A2, TICAM2, ASXL3, HTR3A, NGEF, FRMD6, ANGEL1, CD68, TRPM8, SH2D4A, BCL2L11, AP1S2, HORMAD2, CENPI, RGS14, MRPL41, OCM,
MMP25, FAM228B, CDH17, HTRA1, RBPMS, NAB2, MRC2, HLTF, RFC5, C19orf67, PRKCD, COL9A3, KIF4A, MDK, HAL, PCDHGB2, VIL1, PCDHGA3, HTRA4, ATP5MC1, FIRRM, ADAM18, CNOT3, ANKRD13C, PP2D1,
ACOT4, PCDHGA6, PTH, JUND, CD38, GCK, HOMER3, ARL15, TERB1, CA11, NR2F1, PNRC2, MMD2, ZRANB3, PRSS38, DTX2, GMIP, RS1, SEL1L3, HAS1, DISP3, POLQ, MAFB, CDX2, KIF26A,
CAVIN1, SLC16A2, CRYM, PROKR2, SACK1C, OBP2B, SH3PXD2B, CLPS, TBC1D22B, STX2, GNPTAB, ABCA4, E2F3, TREX2, CACNA1S, NKAIN3, AQP5, HOXA3, KLF5, ADH1C, CALHM4, EFHC1, ERP27, CHRM4, LGI4,
PIK3R1, MARCHF9, KCNK15, ABCB7, LHX9, SP110, ZBTB12, TASOR, DUSP12, BTNL2, LYZ, PCDHGA12, ZBTB46, WBP11, RELN, PLEKHA4, USP21, DCAF12L2, MTR, C1QA, HOXB3, FNDC3B, SYCP3, SKA2, ISLR,
CD300E, ABL1, ATL2, GALNT18, TXNDC2, LGR4, ZMYM4, CRYBB1, PCDHGA7, CSPG4, MLLT10, EGFL7, HUS1B, SAPCD2, MCOLN3, TPM3, SMAD6, CYP20A1, SKAP1, TMPRSS11F, TMEM52, MORN5, ISLR2, HOXD3, OSGEP,
TOX, MEIOB, WNK4, SMARCAD1, OR11A1, PTPRK, IER5, PLEKHG6, GABRG3, QRFPR, VPS45, ATP10A, SLC26A9, FRZB, MYADM, ABTB2, FOXS1, TGFB1I1, SYCP1, CREB3L2, KPTN, CDCA2, GARIN5B, COL4A3, SFRP1,
POP4, ARHGAP17, ATN1, SH3BP5, KCNIP2, TARDBP, CACNB1, CIMIP4, FEM1A, SLAMF9, DTX3, SEPHS2, TOP2B, SLC10A5, BNC1, TCF4, THAP1, PLA1A, ZMIZ1, PLK5, CAPG, TRPV2, CHST4, TTLL3, CRYZL1,
GBP5, DOCK8, XRCC1, RGMB, FBXO24, HIVEP3, ADAMTS20, MOV10, GZMA, SEPTIN6, JPT2, UBQLN3, TBR1, LRRTM1, CENPT, MATCAP1, NFIB, FAM20A, NLRP2, SLC44A4, TRMT13, SKI, HSF1, PER1

Gene list: Red nucleus
Large round nucleus located in the midbrain tegmentum, consisting of a magnocellular and parvicellular portion in most species studied. (Uber Anatomy Ontology, UBERON_0001947)
